# homocysteine

Organism: Homo sapiens
Source: Harmonizome dataset GAD Gene-Disease Associations
Set type: disease
Association: gene-disease associations curated from genetic association studies
Measurement: genetic association by data aggregation from genome-wide association and other genetic association studies

A sulfur-containing amino acid consisting of a glycine core with a 2-mercaptoethyl side-chain. (Chemical Entities of Biological Interest Ontology, CHEBI_17230)

Genes (13):
- CBS (cystathionine beta-synthase)
- CPS1 (carbamoyl-phosphate synthase 1)
- CTH (cystathionine gamma-lyase)
- DPEP1 (dipeptidase 1)
- MMUT (methylmalonyl-CoA mutase)
- MTHFR (methylenetetrahydrofolate reductase)
- MTR (5-methyltetrahydrofolate-homocysteine methyltransferase)
- MTRR (5-methyltetrahydrofolate-homocysteine methyltransferase reductase)
- NOS3 (nitric oxide synthase 3)
- NOX4 (NADPH oxidase 4)
- SLC19A1 (solute carrier family 19 member 1)
- TCN1 (transcobalamin 1)
- TYMS (thymidylate synthetase)
